Disease: diffuse large B-cell lymphoma
Species: Drosophila melanogaster
Database: Alliance of Genome Resources disease annotations
Description: A large B-cell lymphoma that is consisting of medium-sized to large B cells with a diffuse growth pattern.
Identifier: DOID:0050745
Synonyms: diffuse histiocytic lymphoma; diffuse histiocytic lymphomas; diffuse large cell lymphoma; diffuse large-cell lymphomas; diffuse large lymphoid lymphoma; DLBCL
Parent terms: is a large B-cell lymphoma
Evidence codes: IEA electronic annotation

Associated genes (13):
- Blimp-1 (Blimp-1): marker via orthology, IEA based on PRDM1 (Hsa)
- cact (cactus): implicated via orthology, IEA based on NFKBIA (Hsa)
- CG7560 (uncharacterized protein): implicated via orthology, IEA based on MTHFR (Hsa)
- Clamp (Chromatin-linked adaptor for MSL proteins): implicated via orthology, IEA based on BCL6 (Hsa) | marker via orthology, IEA based on BCL6 (Hsa)
- Dcr-1 (Dicer-1): marker via orthology, IEA based on DICER1 (Hsa)
- E(z) (Enhancer of zeste): marker via orthology, IEA based on EZH2 (Hsa)
- GstT1 (Glutathione S transferase T1): implicated via orthology, IEA based on GSTT1 (Hsa)
- GstT2 (Glutathione S transferase T2): implicated via orthology, IEA based on GSTT1 (Hsa)
- GstT3 (Glutathione S transferase T3): implicated via orthology, IEA based on GSTT1 (Hsa)
- GstT4 (Glutathione S transferase T4): implicated via orthology, IEA based on GSTT1 (Hsa)
- Myd88 (Myd88): implicated via orthology, IEA based on MYD88 (Hsa)
- p53 (p53): implicated via orthology, IEA based on Trp53 (Mmu)
- Smurf (SMAD specific E3 ubiquitin protein ligase): implicated via orthology, IEA based on Smurf2 (Mmu)
